Relations of Homo sapiens SECISBP2 in MSigDB transcription factor motif sets, through Pathway Commons

SECISBP2 has its expression controlled by E4F1; ELF2; FOXQ1; MYB; ZEB1.